chromosome passenger complex
Drosophila melanogaster, FlyBase phenotype annotations (phenotypic class, or the anatomical structure affected)

Genes whose perturbation gives this phenotype (1):
- Incenp (Inner centromere protein): Incenp<18.197> (female) PMID:33836043
